Compound: MRT67307
Species: Homo sapiens
Database: Probes & Drugs

Targets (18):
- MARK2 (microtubule affinity regulating kinase 2): biochemical pActivity 7.28
- ULK1 (unc-51 like autophagy activating kinase 1): biochemical pActivity 7.35; cellular pActivity 6.77
- PRKAA2 (protein kinase AMP-activated catalytic subunit alpha 2): biochemical pActivity 6.09
- SIK2 (salt inducible kinase 2): cellular pActivity 7.17
- NUAK2 (NUAK family kinase 2): biochemical pActivity 5.58
- PDK1 (pyruvate dehydrogenase kinase 1): biochemical pActivity 6.38
- PRKAA1 (protein kinase AMP-activated catalytic subunit alpha 1): biochemical pActivity 6.09
- MELK (maternal embryonic leucine zipper kinase): biochemical pActivity 6.05
- MARK3 (microtubule affinity regulating kinase 3): biochemical pActivity 7.44; cellular pActivity 6.48
- STK17A (serine/threonine kinase 17a): cellular pActivity 7.37
- MARK1 (microtubule affinity regulating kinase 1): biochemical pActivity 7.57
- TBK1 (TANK binding kinase 1): inhibitor; biochemical pActivity 7.72; cellular pActivity 6.65
- SIK3 (SIK family kinase 3): cellular pActivity 6.37
- ULK2 (unc-51 like autophagy activating kinase 2): biochemical pActivity 7.42; cellular pActivity 6.64
- NUAK1 (NUAK family kinase 1): biochemical pActivity 6.64
- IKBKE (inhibitor of nuclear factor kappa B kinase subunit epsilon): inhibitor; biochemical pActivity 6.8
- SIK1 (salt inducible kinase 1): cellular pActivity 6.6
- MARK4 (microtubule affinity regulating kinase 4): biochemical pActivity 7.39; cellular pActivity 6.5
